microRNA set: positive regulation of endothelial cell proliferation (GO:0001938)
Species: Homo sapiens
Database: miEAA, GO Annotations indirect mature

microRNAs (947):
hsa-let-7a-2-3p, hsa-let-7a-3p, hsa-let-7a-5p, hsa-let-7b-3p, hsa-let-7b-5p, hsa-let-7c-3p, hsa-let-7c-5p, hsa-let-7d-5p, hsa-let-7e-5p, hsa-let-7f-1-3p, hsa-let-7f-5p, hsa-let-7g-3p, hsa-let-7g-5p, hsa-let-7i-5p, hsa-miR-1-3p, hsa-miR-1-5p, hsa-miR-100-3p, hsa-miR-100-5p, hsa-miR-101-3p, hsa-miR-101-5p, hsa-miR-103a-2-5p, hsa-miR-103a-3p, hsa-miR-105-5p, hsa-miR-106a-3p, hsa-miR-106a-5p,
hsa-miR-106b-3p, hsa-miR-106b-5p, hsa-miR-107, hsa-miR-10b-5p, hsa-miR-1180-5p, hsa-miR-1193, hsa-miR-1197, hsa-miR-1206, hsa-miR-1207-3p, hsa-miR-1207-5p, hsa-miR-122-3p, hsa-miR-122-5p, hsa-miR-1225-3p, hsa-miR-1227-3p, hsa-miR-1228-3p, hsa-miR-1229-3p, hsa-miR-1233-3p, hsa-miR-1236-3p, hsa-miR-1238-5p, hsa-miR-124-3p, hsa-miR-124-5p, hsa-miR-1245b-5p, hsa-miR-1247-3p, hsa-miR-1248, hsa-miR-1251-3p,
hsa-miR-1252-3p, hsa-miR-125a-3p, hsa-miR-125a-5p, hsa-miR-125b-1-3p, hsa-miR-125b-5p, hsa-miR-126-3p, hsa-miR-126-5p, hsa-miR-1262, hsa-miR-1266-3p, hsa-miR-1268a, hsa-miR-1268b, hsa-miR-127-5p, hsa-miR-1272, hsa-miR-1273h-5p, hsa-miR-1276, hsa-miR-1277-5p, hsa-miR-128-3p, hsa-miR-1283, hsa-miR-1284, hsa-miR-1285-3p, hsa-miR-1289, hsa-miR-129-5p, hsa-miR-1293, hsa-miR-1302, hsa-miR-1303,
hsa-miR-1304-3p, hsa-miR-1304-5p, hsa-miR-1305, hsa-miR-130a-3p, hsa-miR-130a-5p, hsa-miR-130b-3p, hsa-miR-130b-5p, hsa-miR-132-3p, hsa-miR-1321, hsa-miR-1322, hsa-miR-133a-3p, hsa-miR-133b, hsa-miR-134-5p, hsa-miR-1343-3p, hsa-miR-135a-5p, hsa-miR-135b-5p, hsa-miR-138-1-3p, hsa-miR-138-5p, hsa-miR-139-5p, hsa-miR-140-5p, hsa-miR-141-3p, hsa-miR-141-5p, hsa-miR-142-3p, hsa-miR-142-5p, hsa-miR-143-3p,
hsa-miR-143-5p, hsa-miR-144-3p, hsa-miR-145-5p, hsa-miR-1468-3p, hsa-miR-146b-3p, hsa-miR-146b-5p, hsa-miR-147a, hsa-miR-148a-3p, hsa-miR-148b-3p, hsa-miR-149-3p, hsa-miR-150-5p, hsa-miR-151a-3p, hsa-miR-152-3p, hsa-miR-152-5p, hsa-miR-153-3p, hsa-miR-153-5p, hsa-miR-154-3p, hsa-miR-154-5p, hsa-miR-155-3p, hsa-miR-155-5p, hsa-miR-15a-5p, hsa-miR-15b-5p, hsa-miR-16-1-3p, hsa-miR-16-5p, hsa-miR-17-3p,
hsa-miR-17-5p, hsa-miR-181a-5p, hsa-miR-181b-5p, hsa-miR-181c-3p, hsa-miR-181c-5p, hsa-miR-181d-5p, hsa-miR-1827, hsa-miR-183-3p, hsa-miR-183-5p, hsa-miR-184, hsa-miR-185-3p, hsa-miR-185-5p, hsa-miR-186-5p, hsa-miR-187-5p, hsa-miR-188-3p, hsa-miR-188-5p, hsa-miR-18a-3p, hsa-miR-18a-5p, hsa-miR-18b-3p, hsa-miR-18b-5p, hsa-miR-1909-3p, hsa-miR-190a-3p, hsa-miR-1910-3p, hsa-miR-1913, hsa-miR-192-3p,
hsa-miR-192-5p, hsa-miR-193b-3p, hsa-miR-195-3p, hsa-miR-195-5p, hsa-miR-196a-3p, hsa-miR-196a-5p, hsa-miR-196b-5p, hsa-miR-197-3p, hsa-miR-1976, hsa-miR-198, hsa-miR-199a-3p, hsa-miR-199a-5p, hsa-miR-199b-3p, hsa-miR-199b-5p, hsa-miR-19a-3p, hsa-miR-19b-1-5p, hsa-miR-19b-3p, hsa-miR-200b-3p, hsa-miR-200c-3p, hsa-miR-200c-5p, hsa-miR-202-5p, hsa-miR-203a-3p, hsa-miR-204-3p, hsa-miR-204-5p, hsa-miR-205-3p,
hsa-miR-205-5p, hsa-miR-2054, hsa-miR-206, hsa-miR-20a-3p, hsa-miR-20a-5p, hsa-miR-20b-5p, hsa-miR-21-5p, hsa-miR-210-3p, hsa-miR-211-3p, hsa-miR-2113, hsa-miR-214-3p, hsa-miR-214-5p, hsa-miR-215-5p, hsa-miR-216a-3p, hsa-miR-216a-5p, hsa-miR-217-5p, hsa-miR-218-5p, hsa-miR-219b-3p, hsa-miR-22-3p, hsa-miR-221-3p, hsa-miR-222-3p, hsa-miR-222-5p, hsa-miR-223-3p, hsa-miR-223-5p, hsa-miR-224-5p,
hsa-miR-2276-3p, hsa-miR-2276-5p, hsa-miR-2278, hsa-miR-2392, hsa-miR-23a-3p, hsa-miR-23b-3p, hsa-miR-23c, hsa-miR-24-3p, hsa-miR-2467-3p, hsa-miR-2467-5p, hsa-miR-25-3p, hsa-miR-25-5p, hsa-miR-2681-5p, hsa-miR-2682-5p, hsa-miR-26a-5p, hsa-miR-26b-3p, hsa-miR-26b-5p, hsa-miR-27a-3p, hsa-miR-27a-5p, hsa-miR-27b-3p, hsa-miR-27b-5p, hsa-miR-296-3p, hsa-miR-296-5p, hsa-miR-297, hsa-miR-299-3p,
hsa-miR-299-5p, hsa-miR-29a-3p, hsa-miR-29b-1-5p, hsa-miR-29b-3p, hsa-miR-29c-3p, hsa-miR-300, hsa-miR-302a-3p, hsa-miR-302a-5p, hsa-miR-302b-3p, hsa-miR-302b-5p, hsa-miR-302c-3p, hsa-miR-302c-5p, hsa-miR-302d-3p, hsa-miR-302d-5p, hsa-miR-302f, hsa-miR-3065-3p, hsa-miR-3074-3p, hsa-miR-3074-5p, hsa-miR-30a-3p, hsa-miR-30a-5p, hsa-miR-30b-3p, hsa-miR-30c-1-3p, hsa-miR-30c-2-3p, hsa-miR-30c-5p, hsa-miR-31-3p,
hsa-miR-3119, hsa-miR-3120-5p, hsa-miR-3121-3p, hsa-miR-3122, hsa-miR-3123, hsa-miR-3125, hsa-miR-3126-5p, hsa-miR-3128, hsa-miR-3129-5p, hsa-miR-3134, hsa-miR-3135b, hsa-miR-3140-5p, hsa-miR-3142, hsa-miR-3143, hsa-miR-3148, hsa-miR-3149, hsa-miR-3150b-3p, hsa-miR-3152-3p, hsa-miR-3153, hsa-miR-3156-5p, hsa-miR-3157-3p, hsa-miR-3160-3p, hsa-miR-3160-5p, hsa-miR-3163, hsa-miR-3179,
hsa-miR-3185, hsa-miR-3187-5p, hsa-miR-3188, hsa-miR-3190-3p, hsa-miR-3190-5p, hsa-miR-3191-5p, hsa-miR-3198, hsa-miR-32-5p, hsa-miR-3200-5p, hsa-miR-3202, hsa-miR-320a-3p, hsa-miR-324-3p, hsa-miR-324-5p, hsa-miR-326, hsa-miR-329-3p, hsa-miR-329-5p, hsa-miR-330-3p, hsa-miR-330-5p, hsa-miR-331-3p, hsa-miR-335-5p, hsa-miR-337-3p, hsa-miR-338-3p, hsa-miR-338-5p, hsa-miR-33a-3p, hsa-miR-33a-5p,
hsa-miR-340-5p, hsa-miR-342-3p, hsa-miR-342-5p, hsa-miR-34a-3p, hsa-miR-34a-5p, hsa-miR-34b-3p, hsa-miR-34b-5p, hsa-miR-34c-5p, hsa-miR-3529-3p, hsa-miR-3529-5p, hsa-miR-3609, hsa-miR-361-3p, hsa-miR-361-5p, hsa-miR-3613-3p, hsa-miR-3614-3p, hsa-miR-3615, hsa-miR-362-3p, hsa-miR-3621, hsa-miR-3622a-3p, hsa-miR-3622b-3p, hsa-miR-363-3p, hsa-miR-363-5p, hsa-miR-3646, hsa-miR-3650, hsa-miR-3652,
hsa-miR-3654, hsa-miR-365a-3p, hsa-miR-365b-3p, hsa-miR-3660, hsa-miR-3662, hsa-miR-3664-3p, hsa-miR-3667-3p, hsa-miR-3668, hsa-miR-367-3p, hsa-miR-367-5p, hsa-miR-3670, hsa-miR-3671, hsa-miR-3672, hsa-miR-3680-3p, hsa-miR-3680-5p, hsa-miR-3681-3p, hsa-miR-3686, hsa-miR-3688-3p, hsa-miR-3689a-3p, hsa-miR-3689b-3p, hsa-miR-3689c, hsa-miR-3689d, hsa-miR-369-3p, hsa-miR-3690, hsa-miR-3691-3p,
hsa-miR-371b-5p, hsa-miR-372-3p, hsa-miR-373-3p, hsa-miR-374a-3p, hsa-miR-374a-5p, hsa-miR-374b-3p, hsa-miR-374b-5p, hsa-miR-374c-3p, hsa-miR-374c-5p, hsa-miR-375-3p, hsa-miR-376a-3p, hsa-miR-376b-3p, hsa-miR-376c-3p, hsa-miR-377-3p, hsa-miR-378a-3p, hsa-miR-378b, hsa-miR-378c, hsa-miR-378d, hsa-miR-378e, hsa-miR-378f, hsa-miR-378h, hsa-miR-378i, hsa-miR-378j, hsa-miR-379-5p, hsa-miR-381-3p,
hsa-miR-382-3p, hsa-miR-383-3p, hsa-miR-383-5p, hsa-miR-3913-5p, hsa-miR-3916, hsa-miR-3919, hsa-miR-3921, hsa-miR-3922-5p, hsa-miR-3924, hsa-miR-3925-3p, hsa-miR-3925-5p, hsa-miR-3926, hsa-miR-3927-3p, hsa-miR-3927-5p, hsa-miR-3928-5p, hsa-miR-3934-3p, hsa-miR-3935, hsa-miR-3941, hsa-miR-3973, hsa-miR-3975, hsa-miR-3976, hsa-miR-3978, hsa-miR-409-3p, hsa-miR-410-3p, hsa-miR-411-5p,
hsa-miR-422a, hsa-miR-423-3p, hsa-miR-424-5p, hsa-miR-425-5p, hsa-miR-4252, hsa-miR-4254, hsa-miR-4257, hsa-miR-4263, hsa-miR-4267, hsa-miR-4268, hsa-miR-4270, hsa-miR-4279, hsa-miR-4282, hsa-miR-4284, hsa-miR-429, hsa-miR-4290, hsa-miR-4291, hsa-miR-4294, hsa-miR-4298, hsa-miR-4307, hsa-miR-4309, hsa-miR-4310, hsa-miR-4313, hsa-miR-4325, hsa-miR-4328,
hsa-miR-433-3p, hsa-miR-4418, hsa-miR-4422, hsa-miR-4423-5p, hsa-miR-4427, hsa-miR-4430, hsa-miR-4432, hsa-miR-4433a-3p, hsa-miR-4436a, hsa-miR-4438, hsa-miR-4441, hsa-miR-4448, hsa-miR-4451, hsa-miR-4452, hsa-miR-4453, hsa-miR-4455, hsa-miR-4457, hsa-miR-4458, hsa-miR-4463, hsa-miR-4464, hsa-miR-4467, hsa-miR-4468, hsa-miR-4470, hsa-miR-4474-5p, hsa-miR-4476,
hsa-miR-4480, hsa-miR-4481, hsa-miR-4483, hsa-miR-4486, hsa-miR-4487, hsa-miR-4490, hsa-miR-4493, hsa-miR-4497, hsa-miR-4499, hsa-miR-449a, hsa-miR-449b-5p, hsa-miR-449c-5p, hsa-miR-4500, hsa-miR-4501, hsa-miR-4505, hsa-miR-450a-1-3p, hsa-miR-450b-3p, hsa-miR-4514, hsa-miR-451a, hsa-miR-451b, hsa-miR-452-5p, hsa-miR-4524a-5p, hsa-miR-4524b-5p, hsa-miR-4526, hsa-miR-4533,
hsa-miR-4534, hsa-miR-4537, hsa-miR-4538, hsa-miR-454-5p, hsa-miR-455-3p, hsa-miR-455-5p, hsa-miR-4635, hsa-miR-4638-3p, hsa-miR-4639-3p, hsa-miR-4640-5p, hsa-miR-4643, hsa-miR-4645-3p, hsa-miR-4645-5p, hsa-miR-4646-5p, hsa-miR-4648, hsa-miR-4649-3p, hsa-miR-4651, hsa-miR-4653-5p, hsa-miR-4658, hsa-miR-4659a-3p, hsa-miR-4659b-3p, hsa-miR-466, hsa-miR-4662a-5p, hsa-miR-4664-5p, hsa-miR-4666a-5p,
hsa-miR-4668-3p, hsa-miR-4668-5p, hsa-miR-4670-3p, hsa-miR-4673, hsa-miR-4676-3p, hsa-miR-4678, hsa-miR-4680-3p, hsa-miR-4682, hsa-miR-4684-5p, hsa-miR-4685-5p, hsa-miR-4686, hsa-miR-4689, hsa-miR-4690-3p, hsa-miR-4692, hsa-miR-4693-5p, hsa-miR-4695-3p, hsa-miR-4695-5p, hsa-miR-4701-3p, hsa-miR-4709-3p, hsa-miR-4710, hsa-miR-4714-3p, hsa-miR-4715-3p, hsa-miR-4716-3p, hsa-miR-4716-5p, hsa-miR-4717-3p,
hsa-miR-4719, hsa-miR-4722-3p, hsa-miR-4722-5p, hsa-miR-4724-5p, hsa-miR-4725-5p, hsa-miR-4726-5p, hsa-miR-4728-5p, hsa-miR-4729, hsa-miR-4731-3p, hsa-miR-4731-5p, hsa-miR-4735-3p, hsa-miR-4735-5p, hsa-miR-4738-3p, hsa-miR-4739, hsa-miR-4740-3p, hsa-miR-4742-3p, hsa-miR-4745-5p, hsa-miR-4747-5p, hsa-miR-4748, hsa-miR-4753-3p, hsa-miR-4755-3p, hsa-miR-4756-5p, hsa-miR-4757-3p, hsa-miR-4758-5p, hsa-miR-4762-3p,
hsa-miR-4763-3p, hsa-miR-4763-5p, hsa-miR-4766-3p, hsa-miR-4768-3p, hsa-miR-4768-5p, hsa-miR-4770, hsa-miR-4772-3p, hsa-miR-4774-5p, hsa-miR-4775, hsa-miR-4781-3p, hsa-miR-4784, hsa-miR-4786-5p, hsa-miR-4787-3p, hsa-miR-4789-3p, hsa-miR-4789-5p, hsa-miR-4793-3p, hsa-miR-4793-5p, hsa-miR-4796-3p, hsa-miR-4797-5p, hsa-miR-4798-3p, hsa-miR-4799-5p, hsa-miR-4801, hsa-miR-4803, hsa-miR-485-5p, hsa-miR-486-3p,
hsa-miR-486-5p, hsa-miR-487b-3p, hsa-miR-488-3p, hsa-miR-489-3p, hsa-miR-490-3p, hsa-miR-490-5p, hsa-miR-494-3p, hsa-miR-495-3p, hsa-miR-496, hsa-miR-497-3p, hsa-miR-497-5p, hsa-miR-5000-3p, hsa-miR-5003-3p, hsa-miR-5008-5p, hsa-miR-500a-3p, hsa-miR-501-5p, hsa-miR-5011-3p, hsa-miR-5011-5p, hsa-miR-503-3p, hsa-miR-503-5p, hsa-miR-504-3p, hsa-miR-504-5p, hsa-miR-505-3p, hsa-miR-506-5p, hsa-miR-508-3p,
hsa-miR-508-5p, hsa-miR-5088-3p, hsa-miR-5089-3p, hsa-miR-5089-5p, hsa-miR-509-3-5p, hsa-miR-509-5p, hsa-miR-5094, hsa-miR-511-3p, hsa-miR-513a-5p, hsa-miR-515-5p, hsa-miR-516a-3p, hsa-miR-5186, hsa-miR-5187-3p, hsa-miR-5187-5p, hsa-miR-5189-5p, hsa-miR-518a-5p, hsa-miR-518c-5p, hsa-miR-518d-5p, hsa-miR-518e-5p, hsa-miR-518f-5p, hsa-miR-5193, hsa-miR-5196-3p, hsa-miR-5196-5p, hsa-miR-519a-3p, hsa-miR-519a-5p,
hsa-miR-519b-3p, hsa-miR-519b-5p, hsa-miR-519c-3p, hsa-miR-519c-5p, hsa-miR-519d-3p, hsa-miR-519e-5p, hsa-miR-520c-3p, hsa-miR-520c-5p, hsa-miR-520g-3p, hsa-miR-520g-5p, hsa-miR-520h, hsa-miR-522-5p, hsa-miR-523-5p, hsa-miR-526a-5p, hsa-miR-526b-3p, hsa-miR-526b-5p, hsa-miR-527, hsa-miR-542-3p, hsa-miR-543, hsa-miR-544b, hsa-miR-545-3p, hsa-miR-548aa, hsa-miR-548ah-5p, hsa-miR-548an, hsa-miR-548ap-3p,
hsa-miR-548as-3p, hsa-miR-548at-3p, hsa-miR-548at-5p, hsa-miR-548ay-3p, hsa-miR-548az-5p, hsa-miR-548b-3p, hsa-miR-548c-3p, hsa-miR-548l, hsa-miR-548m, hsa-miR-548n, hsa-miR-548p, hsa-miR-548s, hsa-miR-548t-3p, hsa-miR-548t-5p, hsa-miR-548u, hsa-miR-550b-2-5p, hsa-miR-550b-3p, hsa-miR-552-5p, hsa-miR-558, hsa-miR-5580-3p, hsa-miR-5582-5p, hsa-miR-5585-3p, hsa-miR-5589-3p, hsa-miR-5589-5p, hsa-miR-562,
hsa-miR-567, hsa-miR-568, hsa-miR-5681a, hsa-miR-5681b, hsa-miR-5682, hsa-miR-5685, hsa-miR-5688, hsa-miR-569, hsa-miR-5692a, hsa-miR-5692b, hsa-miR-5692c, hsa-miR-5693, hsa-miR-5694, hsa-miR-5695, hsa-miR-5697, hsa-miR-5698, hsa-miR-574-5p, hsa-miR-576-3p, hsa-miR-576-5p, hsa-miR-577, hsa-miR-578, hsa-miR-5787, hsa-miR-581, hsa-miR-582-5p, hsa-miR-585-3p,
hsa-miR-589-3p, hsa-miR-590-3p, hsa-miR-593-3p, hsa-miR-595, hsa-miR-598-5p, hsa-miR-600, hsa-miR-603, hsa-miR-605-3p, hsa-miR-607, hsa-miR-6072, hsa-miR-6074, hsa-miR-6077, hsa-miR-6079, hsa-miR-608, hsa-miR-6081, hsa-miR-6083, hsa-miR-6088, hsa-miR-6089, hsa-miR-612, hsa-miR-6126, hsa-miR-6132, hsa-miR-6134, hsa-miR-6165, hsa-miR-619-5p, hsa-miR-624-3p,
hsa-miR-625-3p, hsa-miR-625-5p, hsa-miR-627-3p, hsa-miR-627-5p, hsa-miR-635, hsa-miR-637, hsa-miR-642a-3p, hsa-miR-642a-5p, hsa-miR-642b-3p, hsa-miR-646, hsa-miR-647, hsa-miR-6499-3p, hsa-miR-6501-3p, hsa-miR-6501-5p, hsa-miR-6503-3p, hsa-miR-6504-3p, hsa-miR-6506-5p, hsa-miR-6507-3p, hsa-miR-6511a-5p, hsa-miR-6511b-5p, hsa-miR-6512-3p, hsa-miR-6513-5p, hsa-miR-6514-3p, hsa-miR-6514-5p, hsa-miR-6516-5p,
hsa-miR-654-3p, hsa-miR-655-3p, hsa-miR-655-5p, hsa-miR-658, hsa-miR-660-3p, hsa-miR-661, hsa-miR-663a, hsa-miR-665, hsa-miR-670-5p, hsa-miR-6716-5p, hsa-miR-6719-3p, hsa-miR-6720-5p, hsa-miR-6722-3p, hsa-miR-6727-3p, hsa-miR-6728-5p, hsa-miR-6730-3p, hsa-miR-6730-5p, hsa-miR-6733-5p, hsa-miR-6734-3p, hsa-miR-6736-3p, hsa-miR-6736-5p, hsa-miR-6737-5p, hsa-miR-6739-5p, hsa-miR-6740-3p, hsa-miR-6742-3p,
hsa-miR-6745, hsa-miR-6747-3p, hsa-miR-6747-5p, hsa-miR-6748-5p, hsa-miR-675-3p, hsa-miR-6754-5p, hsa-miR-6755-5p, hsa-miR-6756-5p, hsa-miR-6758-5p, hsa-miR-6759-5p, hsa-miR-6764-3p, hsa-miR-6765-3p, hsa-miR-6765-5p, hsa-miR-6766-5p, hsa-miR-6768-5p, hsa-miR-6769a-5p, hsa-miR-6769b-5p, hsa-miR-6770-5p, hsa-miR-6774-5p, hsa-miR-6776-5p, hsa-miR-6778-3p, hsa-miR-6779-5p, hsa-miR-6780a-5p, hsa-miR-6783-3p, hsa-miR-6785-5p,
hsa-miR-6787-3p, hsa-miR-6788-5p, hsa-miR-6790-5p, hsa-miR-6793-5p, hsa-miR-6794-5p, hsa-miR-6795-3p, hsa-miR-6799-5p, hsa-miR-6800-3p, hsa-miR-6804-3p, hsa-miR-6806-3p, hsa-miR-6806-5p, hsa-miR-6807-3p, hsa-miR-6807-5p, hsa-miR-6808-5p, hsa-miR-6809-3p, hsa-miR-6811-3p, hsa-miR-6811-5p, hsa-miR-6812-3p, hsa-miR-6812-5p, hsa-miR-6815-3p, hsa-miR-6817-3p, hsa-miR-6818-3p, hsa-miR-6818-5p, hsa-miR-6819-5p, hsa-miR-6821-5p,
hsa-miR-6824-3p, hsa-miR-6826-3p, hsa-miR-6828-5p, hsa-miR-6831-5p, hsa-miR-6832-5p, hsa-miR-6833-3p, hsa-miR-6833-5p, hsa-miR-6835-3p, hsa-miR-6836-5p, hsa-miR-6837-3p, hsa-miR-6837-5p, hsa-miR-6838-5p, hsa-miR-6839-5p, hsa-miR-6840-3p, hsa-miR-6842-3p, hsa-miR-6847-3p, hsa-miR-6849-3p, hsa-miR-6851-5p, hsa-miR-6852-5p, hsa-miR-6853-3p, hsa-miR-6854-5p, hsa-miR-6856-5p, hsa-miR-6859-5p, hsa-miR-6860, hsa-miR-6861-5p,
hsa-miR-6864-3p, hsa-miR-6866-3p, hsa-miR-6867-5p, hsa-miR-6868-3p, hsa-miR-6869-5p, hsa-miR-6870-3p, hsa-miR-6871-3p, hsa-miR-6872-3p, hsa-miR-6873-3p, hsa-miR-6873-5p, hsa-miR-6875-5p, hsa-miR-6876-5p, hsa-miR-6880-5p, hsa-miR-6883-5p, hsa-miR-6884-3p, hsa-miR-6884-5p, hsa-miR-6887-3p, hsa-miR-6888-3p, hsa-miR-6890-3p, hsa-miR-6891-3p, hsa-miR-6892-3p, hsa-miR-6893-5p, hsa-miR-6894-3p, hsa-miR-6894-5p, hsa-miR-6895-3p,
hsa-miR-6895-5p, hsa-miR-7-1-3p, hsa-miR-7-2-3p, hsa-miR-7-5p, hsa-miR-708-3p, hsa-miR-708-5p, hsa-miR-7106-5p, hsa-miR-7109-3p, hsa-miR-7110-3p, hsa-miR-7113-5p, hsa-miR-7114-3p, hsa-miR-7114-5p, hsa-miR-7151-3p, hsa-miR-7152-5p, hsa-miR-7155-5p, hsa-miR-7157-5p, hsa-miR-7160-5p, hsa-miR-7161-5p, hsa-miR-7162-3p, hsa-miR-718, hsa-miR-744-3p, hsa-miR-759, hsa-miR-760, hsa-miR-766-3p, hsa-miR-766-5p,
hsa-miR-769-3p, hsa-miR-7703, hsa-miR-7845-5p, hsa-miR-7847-3p, hsa-miR-7854-3p, hsa-miR-7855-5p, hsa-miR-7977, hsa-miR-8055, hsa-miR-8063, hsa-miR-8068, hsa-miR-8069, hsa-miR-8070, hsa-miR-8077, hsa-miR-8080, hsa-miR-8082, hsa-miR-8083, hsa-miR-8485, hsa-miR-873-3p, hsa-miR-873-5p, hsa-miR-874-3p, hsa-miR-877-3p, hsa-miR-877-5p, hsa-miR-887-5p, hsa-miR-888-5p, hsa-miR-889-3p,
hsa-miR-889-5p, hsa-miR-892c-3p, hsa-miR-892c-5p, hsa-miR-9-5p, hsa-miR-922, hsa-miR-924, hsa-miR-92a-3p, hsa-miR-92b-3p, hsa-miR-93-3p, hsa-miR-93-5p, hsa-miR-933, hsa-miR-935, hsa-miR-936, hsa-miR-939-3p, hsa-miR-940, hsa-miR-942-3p, hsa-miR-942-5p, hsa-miR-944, hsa-miR-95-5p, hsa-miR-98-3p, hsa-miR-98-5p, hsa-miR-99a-5p
